# Urologic Neoplasms

Organism: Rattus norvegicus
Source: Rat Genome Database disease ontology annotations
Further genes annotated only to more specific terms: 8695
Evidence codes: ISO sequence orthology

Tumors or cancer of the URINARY TRACT in either the male or the female.

Genes annotated directly (18):
- Amacr (alpha-methylacyl-CoA racemase): disease progression, ISO PMID:16315020
- Ang (angiogenin): disease progression, ISO PMID:10421268
- Atr (ATR checkpoint kinase): ISO from CTD PMID:23618899
- Aurka (aurora kinase A): disease progression, ISO PMID:17465238
- Birc5 (baculoviral IAP repeat-containing 5): disease progression, ISO PMID:18055328
- Ccnd1 (cyclin D1): ISO from CTD PMID:21040761
- Eno2 (enolase 2): ISO PMID:12656306
- Erbb2 (erb-b2 receptor tyrosine kinase 2): disease progression, ISO PMID:16360440
- Fhit (fragile histidine triad diadenosine triphosphatase): ISO from CTD PMID:23618899
- Hif1a (hypoxia inducible factor 1 subunit alpha): disease progression, ISO PMID:18304212
- Ogg1 (8-oxoguanine DNA glycosylase): ISO from CTD PMID:26359225
- Ptgs2 (prostaglandin-endoperoxide synthase 2): disease progression, ISO PMID:18400268
- Rhoa (ras homolog family member A): disease progression, ISO PMID:12581011
- Sult1a1 (sulfotransferase family 1A member 1): ISO PMID:17619904; ISO from CTD PMID:18006944
- Tp53 (tumor protein p53): ISO from CTD PMID:22071594
- Tp63 (tumor protein p63): disease progression, ISO PMID:19402389
- Vegfa (vascular endothelial growth factor A): ISO from CTD PMID:23009795
- Wwox (WW domain-containing oxidoreductase): ISO from CTD PMID:23618899

Identifier: DOID:9004643
Synonyms: neoplasm of urinary system; tumor of the urinary system; tumor of urinary tract; urinary tract neoplasm; Urinary Tract Neoplasms; Urological Neoplasm
Parent terms: is a Urogenital Neoplasms
Child terms with annotated genes: transitional cell carcinoma (123); urinary system cancer (8687); urinary system benign neoplasm (6); Kidney Neoplasms (6522); Ureteral Neoplasms (1); Urinary Bladder Neoplasm (4704)
